# collecting duct development

Organism: Xenopus laevis
Source: Gene Ontology annotations
Aspect: biological process
Evidence codes: ISS sequence or structural similarity

The process whose specific outcome is the progression of a collecting duct over time, from its formation to the mature structure. The collecting duct responds to vasopressin and aldosterone to regulate water, electrolyte and acid-base balance. It is the final common path through which urine flows before entering the ureter and then emptying into the bladder.

Genes annotated directly (1):
- tfap2b.L (transcription factor AP-2 beta L homeolog): acts upstream of or within, ISS

Identifier: GO:0072044
Parent terms: is a tube development; is a animal gross anatomical part developmental process; part of kidney development
